Disease: PHARC syndrome
Species: Xenopus laevis
Database: Alliance of Genome Resources disease annotations
Description: A syndrome that is characterized by polyneuropathy, hearing loss, cerebellar ataxia, retinitis pigmentosa and early-onset cataract.
Identifier: DOID:0080181
Synonyms: ABHD12-RELATED CONDITION; ABHD12-RELATED DISORDERS; PHARC; polyneuropathy, hearing loss, ataxia, retinitis pigmentosa, and cataract; polyneuropathy, hearing loss, ataxia, retinitis pigmentosa and cataract (PHARC); polyneyropathy, hearing loss, ataxia, retinitis pigmentosa, and cataract
Parent terms: is a autosomal recessive disease; is a retinitis pigmentosa; is a polyneuropathy; is a syndrome; is a cataract; is a Ataxia
Evidence codes: IEA electronic annotation

Associated genes (2):
- abhd12.L (abhydrolase domain containing 12 L homeolog): implicated via orthology, IEA based on ABHD12 (Hsa)
- abhd12.S (abhydrolase domain containing 12 S homeolog): implicated via orthology, IEA based on ABHD12 (Hsa)
